peroxisome biogenesis disorder 1B
Homo sapiens, Rat Genome Database disease ontology annotations

A peroxisome biogenesis disorder that is characterized by the overlapping phenotypes of neonatal adrenoleukodystrophy and infantile Refsum disease and that has material basis in homozygous or compound heterozygous mutation in the PEX1 gene on chromosome 7q21.

Identifier: DOID:0081240
Synonyms: PBD1B
Parent terms: is a autosomal recessive disease; is a peroxisomal biogenesis disorder
Evidence codes: IAGP association of genotype and phenotype

Genes annotated directly (1):
- PEX1 (peroxisomal biogenesis factor 1): IAGP from ClinVar; IAGP from OMIM; IAGP from ClinVar PMID:10447258; 7 more
